# innervation

Organism: Homo sapiens
Source: Harmonizome dataset GO Biological Process Annotations 2015
Set type: biological process

The process in which a nerve invades a tissue and makes functional synaptic connection within the tissue. (Gene Ontology, GO_0060384)

Genes (16):
- GABRA5 (gamma-aminobutyric acid type A receptor subunit alpha5)
- GABRB2 (gamma-aminobutyric acid type A receptor subunit beta2)
- GABRB3 (gamma-aminobutyric acid type A receptor subunit beta3)
- ISL1 (ISL LIM homeobox 1)
- LRIG1 (leucine rich repeats and immunoglobulin like domains 1)
- LRIG2 (leucine rich repeats and immunoglobulin like domains 2)
- NTF4 (neurotrophin 4)
- POU4F1 (POU class 4 homeobox 1)
- PRKCG (protein kinase C gamma)
- RET (ret proto-oncogene)
- SERPINE2 (serpin family E member 2)
- SLITRK6 (SLIT and NTRK like family member 6)
- SULF1 (sulfatase 1)
- SULF2 (sulfatase 2)
- UNC13A (unc-13 homolog A)
- UNC13B (unc-13 homolog B)

Link: http://amigo.geneontology.org/amigo/term/GO:0060384
